Organism: Homo sapiens
Source: ChEA3, Enrichr query co-occurrence library
Content: the 300 genes that most often appear with the factor in gene lists submitted for enrichment analysis

Co-occurring genes (298):
NCOA3, CREB1, BHLHE40, EGR1, PDPK1, EFNA2, NR3C1, BCLAF1, SP3, PIGU, HNRNPU, GDNF, SP1, TCF12, JUN, YY1, LRIG1, ZNF148, STAG2, STAT3, SUZ12, CTDSP2, MEF2A, FOS, RAD21,
MYC, ETS1, POLR1B, MBNL1, POLR1G, FUBP1, ATRX, TMPO, NFE2L2, TBL1XR1, TEAD1, EP300, EXOC5, BRIP1, SIRT1, HIF1A, SMAD4, MCL1, DDR2, MTF2, ROCK1, OSBPL8, MATR3, SRSF10, RBPJ,
HNRNPA2B1, TCF7L2, CD2AP, CBX3, SMARCA5, SYNCRIP, SMC3, TNPO1, TOP2B, KLF4, BMPR2, TMED5, SMARCAD1, DEK, ATM, PAPOLA, SLC38A2, NR2C2, NIPBL, RANBP2, INSL6, EPRS1, PRPF40A, ROCK2, DDX3X,
FOXO3, CTCF, PIK3R1, REST, ERBIN, ZEB1, CDK6, MAX, SRSF1, XPO1, BBX, RUNX1, NFIB, AURKB, BPTF, CCNT2, HOOK1, FEM1C, CEBPB, NFKB1, TCF7L1, ARHGAP5, PPP1CB, PMEPA1, HSP90AA1,
STAT1, MORC3, COLEC11, ELK4, PXDN, CHD1, DHX15, DMTF1, TIA1, SERBP1, CHD9, ZFX, PBRM1, NRIP1, PKN2, AFF4, CUL3, CBFB, RORA, PUM2, TFRC, NUFIP2, CGGBP1, KIF5B, MELTF,
ETNK1, MBD1, PHIP, SMAD5, FZD9, HOOK2, HHAT, RB1CC1, JMJD1C, MYB, SCAF11, FOSL2, SMC4, MIER1, CLIC4, SREK1, JUNB, NFAT5, LUC7L3, MEF2C, KLHL24, RO60, UBE3A, HNRNPK, ARRDC3,
NAA50, HMGB1, EIF6, CTDSPL2, PSIP1, SMAD3, MRPS7, EEA1, FKBP5, PTEN, PRNP, PNISR, CLOCK, G3BP2, OTUD4, GNPDA1, CBX5, MGAM, DDX21, LTN1, MXI1, FOXN2, FOXO1, LCOR, PDS5B,
MAP4K5, RBM39, PPP4R2, ARID5B, TXNIP, CHORDC1, SMAD2, HIPK3, CDC27, UPF2, USP47, PIK3C2A, CUL5, HNRNPH1, PRKAA1, CSNK1A1, EDEM3, NAA15, SP4, ANP32E, RB1, ACAP2, ZNF292, SMCHD1, IVNS1ABP,
SPCS3, ITGB1, RAB8B, PITRM1, G2E3, PRP4K, NFYB, BCL6, FYN, ARF4, PIK3CA, WSB1, LARP4, HLTF, DLEC1, ZBTB33, FMR1, NAMPT, ZMYND11, SRCAP, BRWD1, PURA, NUCLEOLIN, SBNO1, CELSR1,
MED13, ARID2, MED12, GMFB, ETS2, JUND, SF3B1, KRAS, HOOK3, HMGB2, NPM1, TAOK1, GNA13, ZHX1, SON, FOXP1, TRIM28, SLC4A7, BZW1, YTHDF3, USP1, TMEM106B, IL6ST, SMC5, U2SURP,
PCNA, FXR1, ELF2, SMC2, FAR1, NUCKS1, TPR, GTF2I, RPS6KA3, CREBRF, CDC73, PRKCSH, HNRNPR, STAM2, TRAF3, FRYL, KAT2B, CREM, TRIP12, HDAC2, MIER3, WAPL, FANCA, IRF2, SPAG9,
AHR, ARID4B, RASA1, NR1D2, NAP1L1, NEK7, SRSF6, ADNP, ARNT, KLF3, ACTR2, ARID4A, GTPBP4, CDC5L, GLS2, SRSF11, MBNL2, ZEB2, DBT, LPP, LMNB1, MDM4, ATF3

Transcription factor: GABPA (GA binding protein transcription factor subunit alpha)
